Disease: Bardet-Biedl syndrome 13
Species: Homo sapiens
Database: Rat Genome Database disease ontology annotations
Description: A Bardet-Biedl syndrome that has material basis in compound heterozygous mutation in the MKS1 gene on chromosome 17q22.
Identifier: DOID:0110135
Synonyms: BBS13
Parent terms: is a Bardet-Biedl syndrome
Evidence codes: EXP inferred from experiment; IAGP association of genotype and phenotype

Genes annotated directly (1):
- MKS1 (MKS transition zone complex subunit 1): EXP from CTD; IAGP from ClinVar; IAGP from OMIM; 11 more
